# neurogenic scapuloperoneal syndrome Kaeser type

Organism: Danio rerio
Source: Alliance of Genome Resources disease annotations
Evidence codes: IEA electronic annotation

A myopathy characterized by adult onset of foot dorsiflexor weakness, peroneal muscle weakness, scapuloperoneal weakness, and shoulder girdle muscle atrophy that has material basis in heterozygous mutation in DES on chromosome 2q35.

Associated genes (2):
- desma (desmin a): implicated via orthology, IEA based on DES (Hsa)
- desmb (desmin b): implicated via orthology, IEA based on DES (Hsa)

Identifier: DOID:0111551
Synonyms: Kaeser syndrome; scapuloperoneal syndrome, neurogenic type, of Kaeser; scapuloperoneal syndrome type Kaeser; SCPNK; Stark-Kaeser syndrome
Parent terms: is a autosomal dominant disease; is a spinal muscular atrophy; is a myopathy; is a Nervous System Heredodegenerative Disorders
